Set: THP-1
Species: Homo sapiens
Database: Enrichr library DepMap WG CRISPR Screens Broad CellLines 2019
Set type: genes whose CRISPR knockout reduces the fitness of a cancer cell line
Resource: https://depmap.org/

Genes (380):
COX10, MARCHF5, BCL2, RBM15, HSPA13, ATP5PF, HNRNPA2B1, MINDY1, HNRNPD, PSG8, TUBB4B, ARHGAP11B, ATF7IP, YPEL1, TGFBRAP1, CCP110, MEX3A, H2BC10, BRPF1, SEC31A, DDX17, MED31, DLST, LIG3, TMEM97,
SLC35G6, BET1, FAM219A, PAGR1, ATXN7L3, TIPRL, SLX1A, ZNF606, AMFR, H2AC18, ADIPOR2, ASPM, WSB1, LIPT1, VPS45, TRMT10C, ABT1, PEX26, TVP23C, ZNF85, H2BC15, CEBPA, CERS2, COX4I1, CBLN1,
LIG1, ADAR, FLII, SCAF8, CNEP1R1, SPI1, GART, NMNAT1, ESPN, SPRR2G, GGT1, PAXIP1, CCDC74B, ACSL3, SPTSSA, MLX, ABHD17A, BCCIP, PEF1, NDUFB7, OR2A25, ZNF684, RHOA, GFI1, NAMPT,
HNRNPCL1, MEF2D, ZNF506, PEX1, CCDC30, ACOX1, UQCC2, ARID1A, SDHAF1, PIK3CD, CLPB, CCND3, CBFB, EIF5AL1, OR4N2, PTTG1, GOLGA6L10, RPIA, MAD2L1BP, SPDYE1, DPPA5, CAND1, SPRING1, TMED10, VCPIP1,
PPME1, NUP50, OR2A4, IRS2, RER1, GON4L, GPAT2, ARHGAP11A, UQCR10, STT3B, CTDSP2, WDR59, PCED1B, MMP17, MRPL44, IRX3, TMEM208, PEX14, KPNA6, DDX39B, NRAS, ZNF629, GOT2, PRP4K, ATP6V0D1,
EEF1E1, OR6C6, TMEM41A, PDCL, OR8A1, MYG1, CCDC137, PAICS, ABCG1, HYI, SMARCD2, CTC1, LCN8, HPCAL4, RAC3, PRPF39, CDCA3, STN1, CEP55, VPS16, PPIAL4G, COX6A1, USP17L5, GNG5, KPNA2,
SLC7A1, EXOC2, ZFP36L2, NBPF15, CHTF18, DDRGK1, COX19, FBXO7, CHTOP, NDUFS3, PEX5, LIAS, PRAMEF5, CS, NDUFS1, CLDN19, UBE2C, ATP1B3, LIN54, OGDH, KNTC1, LST1, ZNF24, PIGS, COX16,
H2AC14, RAB7A, LRP4, MED27, RPUSD3, DDX39A, CEP68, CYB5B, CAPN9, EMC6, H2BC18, ZNF691, NPIPB6, TM7SF2, ZNF133, RAD1, SP1, UBQLN1, PI4KB, GFPT1, RBSN, SIVA1, SLC25A1, SNRPB2, CAMLG,
EXO5, ZNHIT1, RFWD3, BEND4, DFFB, OR2A1, ARID2, PFDN4, AHCYL1, ELOVL1, MTF1, CKAP2, TSC2, H3C8, EP300, CCNF, TP53I3, SREBF2, MARCHF6, MCM10, H1-4, ARF6, MAPRE1, FECH, SLC33A1,
ITPK1, KIF18B, POTEI, CAD, PTMA, HMBS, MCRS1, ZNF335, CTDNEP1, CDS2, ARMC6, SUCO, UROS, PPHLN1, DIDO1, ALAS1, DESI1, CENPP, MRPL51, PDE12, AMD1, SLX9, PEX10, RIF1, BOLA2,
TAF6L, SEC23B, RAB18, SCO1, ZEB2, FBXO28, TRIM33, KRTAP4-7, UBE2J2, LCMT1, CRAMP1, COA5, KCTD10, FPGS, FBXW11, LRWD1, OTX1, WASHC4, ZC3H13, PREX1, LTB4R2, DPPA2, NDUFB3, UTP6, ABCB10,
SAMD4B, MYB, UBE2S, COMMD8, MED24, PDCD6IP, RBX1, FLI1, TWF1, COX18, NFATC2IP, PFAS, VPS37C, DAXX, RREB1, SREBF1, DLD, KRTAP10-9, SLC5A3, TSC1, H4C12, FBN3, EEIG2, H2BC3, UBE2Q2P16,
MGAT1, MZF1, ACD, MED25, UBE2G2, DOCK6, TPM4, MTHFD1, P3H1, COX6B1, PLEKHN1, RAF1, MAPK6, TREML2, LPCAT3, TTC5, CFB, UMPS, COA3, EPC1, MPHOSPH8, RUNX2, CLK2, RBM33, KRTAP5-9,
TRMT6, STK11, POM121C, IRF2BP2, GTF2F1, GSTM4, EMC2, GOLGA7, LIN52, SETD5, WDR54, DPP9, SLC38A2, IPPK, PPP1R14B, ZC3H11A, FIS1, WASHC3, TM2D2, DNM1, AMBRA1, CIT, RIMKLA, MSRB1, NIPBL,
PTCD1, AMY2A, ZC3H3, PEX6, CEPT1, CD2BP2, JHY, BORCS8, NUFIP1, KMT2A, CYP4F11, ATIC, SMARCA5, COX11, ASF1B, TRNAU1AP, ANKRD11, ZNF638, CDC25A, MIMS1, OGA, IRF8, NPIPA5, CCR2, BMP8A,
TMX1, SYT15, TDP2, ADSS2, PMM2
